decreased mitotic spindle microtubule depolymerization during mitotic anaphase A
Schizosaccharomyces pombe, PomBase single-locus phenotype annotations

A cellular process phenotype observed in the vegetative growth phase of the life cycle in which mitotic spindle microtubule depolymerization, i.e. the removal of tubulin dimers from a microtubule in the mitotic spindle, occurs to a lesser extent than normal during anaphase A.

Identifier: FYPO:0005423
Synonyms: decreased mitotic spindle microtubule depolymerisation during anaphase A; decreased mitotic spindle microtubule depolymerization during anaphase A during vegetative growth; decreased mitotic spindle microtubule depolymerization during movement of chromosomes towards separated spindle pole bodies; decreased spindle microtubule depolymerization during anaphase A during mitotic cell cycle; reduced mitotic spindle microtubule depolymerization during anaphase A
Parent terms: is a decreased mitotic spindle microtubule depolymerization
Child terms with annotated genes: decreased kinetochore microtubule depolymerization during mitotic anaphase A (1)

Genes whose perturbation gives this phenotype (2):
- ask1 (DASH complex subunit Ask1): ask1delta (deletion, microscopy) PMID:20624975
- dam1 (DASH complex subunit Dam1): dam1delta (deletion, microscopy) PMID:20624975

Further genes annotated to more specific terms (1):
- dis1 (TOG/XMAP215 microtubule plus end tracking polymerase Dis1)
